Disease: developmental and epileptic encephalopathy 108
Species: Danio rerio
Database: Alliance of Genome Resources disease annotations
Description: A developmental and epileptic encephalopathy characterized by onset of multiple types of seizures in the first 2 years of life that has material basis in heterozygous mutation in the MAST3 gene on chromosome 19p13.
Identifier: DOID:0070394
Synonyms: DEE108; early infantile epileptic encephalopathy 108
Parent terms: is a autosomal dominant disease; is a developmental and epileptic encephalopathy
Evidence codes: IEA electronic annotation

Associated genes (2):
- mast3a (microtubule associated serine/threonine kinase 3a): implicated via orthology, IEA based on MAST3 (Hsa)
- mast3b (microtubule associated serine/threonine kinase 3b): implicated via orthology, IEA based on MAST3 (Hsa)
